Disease: ileitis
Species: Homo sapiens
Database: Alliance of Genome Resources disease annotations
Description: An inflammatory bowel disease characterized by inflammation located in ileum, has symptom diarrhea, has symptom abdominal pain, often in the right lower quadrant, has symptom weight loss.
Identifier: DOID:0060189
Synonyms: Crohn's ileitis
Parent terms: is a Crohn's disease; is a Ileal Diseases; is a Enteritis
Evidence codes: IDA direct assay; IEA electronic annotation

Associated genes (4):
- IL17A (interleukin 17A): marker via orthology, IEA based on Il17a (Rno)
- TLR2 (toll like receptor 2): implicated via orthology, IEA based on Tlr2 (Rno)
- TLR4 (toll like receptor 4): implicated via orthology, IEA based on Tlr4 (Rno)
- SERPINA1 (serpin family A member 1): implicated, IDA PMID:23835442
